GO term: medium-chain fatty acid biosynthetic process
Species: Macaca mulatta
Database: Gene Ontology annotations
Description: The chemical reactions and pathways resulting in the formation of a medium-chain fatty acid. A medium-chain fatty acid has an aliphatic tail containing 6 to 12 carbons.
Identifier: GO:0051792
Synonyms: medium chain fatty acid biosynthesis; medium chain fatty acid biosynthetic process; medium-chain fatty acid anabolism; medium-chain fatty acid biosynthesis; medium-chain fatty acid formation; medium-chain fatty acid synthesis
Parent terms: is a fatty acid biosynthetic process; is a medium-chain fatty acid metabolic process
Aspect: biological process
Evidence codes: IBA biological aspect of ancestor; IEA electronic annotation

Genes annotated directly (6):
- ABHD2 (abhydrolase domain containing 2, acylglycerol lipase): involved in, IBA
- ABHD3 (abhydrolase domain containing 3, phospholipase): involved in, IBA
- LOC697753: involved in, IEA
- ACOT7 (acyl-CoA thioesterase 7): involved in, IEA
- ABHD1 (abhydrolase domain containing 1): involved in, IBA
- OXSM (3-oxoacyl-ACP synthase, mitochondrial): involved in, IEA
